Organism: Bos taurus
Source: Gene Ontology annotations
Aspect: biological process
Evidence codes: IEA electronic annotation; ISS sequence or structural similarity

Genes annotated directly (3):
- ACADVL (acyl-CoA dehydrogenase very long chain): involved in, IEA
- APPL2 (adaptor protein, phosphotyrosine interacting with PH domain and leucine zipper 2): involved in, IEA
- SIRT4 (sirtuin 4): involved in, ISS

Further genes annotated to more specific terms (3):
- AKT1 (AKT serine/threonine kinase 1)
- ETFBKMT (electron transfer flavoprotein subunit beta lysine methyltransferase)
- PLIN5 (perilipin 5)

GO term: negative regulation of fatty acid oxidation
Any process that stops, prevents, or reduces the frequency, rate or extent of fatty acid oxidation.
Identifier: GO:0046322
Synonyms: down regulation of fatty acid oxidation; down-regulation of fatty acid oxidation; downregulation of fatty acid oxidation
Parent terms: is a negative regulation of fatty acid metabolic process; is a regulation of fatty acid oxidation
Regulates: negatively regulates fatty acid oxidation
Child terms with annotated genes: negative regulation of fatty acid beta-oxidation (3)
